Organism: Mus musculus
Source: MSigDB 2026.2.Mm, Mammalian Phenotype Ontology

Members (15):
- Adam17 (a disintegrin and metallopeptidase domain 17)
- B9d2 (B9 protein domain 2)
- Cxcr4 (C-X-C motif chemokine receptor 4)
- Cybb (cytochrome b-245, beta polypeptide)
- Dchs1 (dachsous cadherin related 1)
- Dock1 (dedicator of cytokinesis 1)
- Efna1 (ephrin A1)
- Efnb2 (ephrin B2)
- Fbn1 (fibrillin 1)
- Foxm1 (forkhead box M1)
- Hey2 (hairy/enhancer-of-split related with YRPW motif 2)
- Nf1 (neurofibromin 1)
- Nfatc1 (nuclear factor of activated T cells, cytoplasmic, calcineurin dependent 1)
- Ntf3 (neurotrophin 3)
- Tns1 (tensin 1)

Gene list: MP_ABNORMAL_MITRAL_VALVE_CUSP_MORPHOLOGY
any structural anomaly of the two fibrous components and associated flaps of the mitral valve
Exact source: MP:0010614
